# VMRC-RCW

Organism: Homo sapiens
Source: Harmonizome dataset Sanger Dependency Map Cancer Cell Line Proteomics
Set type: cell line
Association: gene-cell line associations by differential expression of genes across cell lines
Measurement: protein expression by mass spectrometry

cell line derived from Kidney Carcinoma Unknown (Cell Model Passports, SIDM00318)

Higher abundance (98):
- AKT1S1 (AKT1 substrate 1)
- FANCI (FA complementation group I)
- MT-ATP6 (mitochondrially encoded ATP synthase 6)
- ACO1 (aconitase 1)
- ABCB6 (ATP binding cassette subfamily B member 6 (LAN blood group))
- LACTB2 (lactamase beta 2)
- PNPO (pyridoxamine 5'-phosphate oxidase)
- LPP (LIM domain containing preferred translocation partner in lipoma)
- KIF13A (kinesin family member 13A)
- TXNRD1 (thioredoxin reductase 1)
- DNAJC13 (DnaJ heat shock protein family (Hsp40) member C13)
- DTYMK (deoxythymidylate kinase)
- FAHD1 (FAH domain containing oxaloacetate decarboxylase 1)
- SETD2 (SET domain containing 2, histone lysine methyltransferase)
- MET (MET proto-oncogene, receptor tyrosine kinase)
- NCOR2 (nuclear receptor corepressor 2)
- POU6F2 (POU class 6 homeobox 2)
- ABCF3 (ATP binding cassette subfamily F member 3)
- GFPT1 (glutamine--fructose-6-phosphate transaminase 1)
- MYH11 (myosin heavy chain 11)
- HNRNPA1 (heterogeneous nuclear ribonucleoprotein A1)
- ASNS (asparagine synthetase (glutamine-hydrolyzing))
- GSE1 (Gse1 coiled-coil protein)
- AASS (aminoadipate-semialdehyde synthase)
- PRKAR1B (protein kinase cAMP-dependent type I regulatory subunit beta)
- PFKP (phosphofructokinase, platelet)
- IPO8 (importin 8)
- SRCAP (Snf2 related CREBBP activator protein)
- SNX9 (sorting nexin 9)
- NEDD4L (NEDD4 like E3 ubiquitin protein ligase)
- CLPTM1L (CLPTM1 like)
- LRRFIP1 (LRR binding FLII interacting protein 1)
- LLPH (LLP homolog, long-term synaptic facilitation factor)
- QPRT (quinolinate phosphoribosyltransferase)
- COTL1 (coactosin like F-actin binding protein 1)
- SRC (SRC proto-oncogene, non-receptor tyrosine kinase)
- ECI1 (enoyl-CoA delta isomerase 1)
- BCAR1 (BCAR1 scaffold protein, Cas family member)
- HMGN4 (high mobility group nucleosomal binding domain 4)
- AKR1B1 (aldo-keto reductase family 1 member B)
- SNU13 (small nuclear ribonucleoprotein 13)
- DNM3 (dynamin 3)
- CIZ1 (CDKN1A interacting zinc finger protein 1)
- PSPH (phosphoserine phosphatase)
- LPCAT1 (lysophosphatidylcholine acyltransferase 1)
- ANXA4 (annexin A4)
- UBA6 (ubiquitin like modifier activating enzyme 6)
- GNPDA1 (glucosamine-6-phosphate deaminase 1)
- URM1 (ubiquitin related modifier 1)
- PLEKHF2 (pleckstrin homology and FYVE domain containing 2)
- GMEB2 (glucocorticoid modulatory element binding protein 2)
- TTC38 (tetratricopeptide repeat domain 38)
- SAMM50 (SAMM50 sorting and assembly machinery component)
- CNDP2 (carnosine dipeptidase 2)
- PDXK (pyridoxal kinase)
- GLYR1 (glyoxylate reductase 1 homolog)
- GLS2 (glutaminase 2)
- DNPEP (aspartyl aminopeptidase)
- PGAM1 (phosphoglycerate mutase 1)
- ZNF768 (zinc finger protein 768)
- TES (testin LIM domain protein)
- SLC35F6 (solute carrier family 35 member F6)
- TFPI (tissue factor pathway inhibitor)
- COX7A2L (cytochrome c oxidase subunit 7A2 like)
- TWF2 (twinfilin actin binding protein 2)
- FBLIM1 (filamin binding LIM protein 1)
- STXBP2 (syntaxin binding protein 2)
- EHD1 (EH domain containing 1)
- XRN1 (5'-3' exoribonuclease 1)
- CA9 (carbonic anhydrase 9)
- PFKL (phosphofructokinase, liver type)
- CYC1 (cytochrome c1)
- POR (cytochrome p450 oxidoreductase)
- EDIL3 (EGF like and discoidin domains 3)
- PRKCA (protein kinase C alpha)
- C11orf68 (chromosome 11 open reading frame 68)
- PTER (phosphotriesterase related)
- UPP1 (uridine phosphorylase 1)
- DNM2 (dynamin 2)
- ALDOA (aldolase, fructose-bisphosphate A)
- EXOC1 (exocyst complex component 1)
- FMNL2 (formin like 2)
- SDCBP (syndecan binding protein)
- ABHD14B (abhydrolase domain containing 14B)
- NDRG1 (N-myc downstream regulated 1)
- ZNF622 (zinc finger protein 622)
- NUDT9 (nudix hydrolase 9)
- NIF3L1 (NGG1 interacting factor 3 like 1)
- UGDH (UDP-glucose 6-dehydrogenase)
- UQCRQ (ubiquinol-cytochrome c reductase complex III subunit VII)
- IL18R1 (interleukin 18 receptor 1)
- BOLA3 (bolA family member 3)
- ANKRD13A (ankyrin repeat domain 13A)
- HM13 (histocompatibility minor 13)
- CRYZ (crystallin zeta)
- TAF9 (TATA-box binding protein associated factor 9)
- GBE1 (1,4-alpha-glucan branching enzyme 1)
- EIF6 (eukaryotic translation initiation factor 6)

Lower abundance (97):
NVL, ERLEC1, SMC3, U2SURP, ITFG1, FBLL1, TOE1, SF3B1, DDX24, STAG2, GCFC2, TTTY16, CDK12, ANKRD30B, PDRG1, SNRPB2, DSCC1, XRN2, NDUFA1, LOC105376559, BCAS3, LOX, WDR33, VRK1, TIMM9,
SAP18, SF3B4, HOOK1, MIX23, UHRF1, SF3B6, NUMA1, CDK13, IFIH1, SON, UTP6, ORC3, BUD13, TERF2IP, ZNF512B, SNRPA1, RBM25, PHF3, TSEN34, SMC1A, EED, RECQL5, PVOP2, LYN, DDX5,
PABPN1, SYVN1, RAD21, ZNF326, PAF1, SLC6A3, XIAP, CD19, ERI1, HNRNPLL, INIP, VPS72, OXCT1, CXCL11, RCOR1, BTN3A3, DNAJB14, USF2, ESF1, SCP2, PKN2, LOC100128898, TMEM98, GAN, PPM1H,
POGLUT1, POGZ, CSTF3, MCRIP2, SSRP1, RANGRF, SNW1, GPHN, NFKBIE, PYGO2, OSBPL8, NOL7, ATP2A1, PHF6, TMTC3, CD36, FYTTD1, ZC3H14, ARHGEF17, STX17, HTATSF1, TMX1

Link: https://cellmodelpassports.sanger.ac.uk/passports/SIDM00318
